# galactoside 2-alpha-L-fucosyltransferase activity

Organism: Dictyostelium discoideum
Source: Gene Ontology annotations
Aspect: molecular function
Evidence codes: IEA electronic annotation

Catalysis of the reaction: GDP-L-fucose + beta-D-galactosyl-R = GDP + alpha-L-fucosyl-(1,2)-beta-D-galactosyl-R.

Genes annotated directly (1):
- pgtA (GlcNAc transferase): enables, IEA

Identifier: GO:0008107
Synonyms: alpha(1,2)-L-fucosyltransferase activity
Parent terms: is a alpha-(1,2)-fucosyltransferase activity
